Organism: Homo sapiens
Source: Enrichr library Rare Diseases GeneRIF Gene Lists
Set type: genes associated with a disease
Resource: https://www.ncbi.nlm.nih.gov/gene/about-generif

Genes (78):
ADAMTS13 MTHFR MPZL2 MCM3AP IGHA1 PTPRC CDKN2C HFE F2 RHD KMT2D CR2 PROS1 IDS CD3G TNFRSF13B ABHD2 CD70 HLA-A UNG REL C4B TP53 IRAK4 SIRPA
TLR9 IRAK1 SERPINE1 PROCR AICDA CORO1A HIF1A PROZ CD27 PLCG2 SOCS3 NFKB2 CASP4 IL21 SHARPIN C4A IL33 ADA IKBKG SERPINC1 SPN ALKBH1 TLR7 FCRLA MBL2
F5 CD40LG PRKCD CD40 TNFRSF13C POLL CD86 STAT3 DOCK8 SERPING1 HLA-B FCGR2B CRP TNFRSF17 PROC TNFSF13B GATA2 PLA2G6 MYD88 DCLRE1C CXCR4 FCMR TNFSF13 BTK PIK3CD
CD19 RFXANK PTEN

Gene set: IgM deficiency
